# schistosomiasis

Organism: Rattus norvegicus
Source: Rat Genome Database disease ontology annotations
Evidence codes: IEP expression pattern; ISO sequence orthology

A parasitic helminthiasis infectious disease that involves infection of the intestine, urinary tract, skin, liver and spleen caused by multiple species of the trematode fluke of the genus Schistosoma. The symptoms include fever, chills, nausea, abdominal pain, diarrhea, malaise, myalgia, liver and spleen enlargement, rash and hematuria.

Genes annotated directly (9):
- Ager (advanced glycosylation end product-specific receptor): ISO PMID:23369670
- Bud31 (BUD31 spliceosome associated protein): IEP PMID:22686541
- Il33 (interleukin 33): ISO PMID:29554131
- Mir146a (microRNA 146a): disease progression, ISO PMID:32443549
- Prdx1 (peroxiredoxin 1): ISO from CTD PMID:19041905
- Rassf1 (Ras association domain family member 1): ISO from CTD PMID:23527093
- RT1-Db1 (RT1 class II, locus Db1): treatment, ISO PMID:16709874
- Sting1 (stimulator of interferon response cGAMP interactor 1): ISO PMID:32404867
- Timp3 (TIMP metallopeptidase inhibitor 3): ISO from CTD PMID:23527093

Further genes annotated to more specific terms (24):
Map3k8, Ihh, Ctla4, Sod1, Clec4m, Cd86, Aldh1a2, Cd209a, RT1-Ba, Il5, Serpinf1, Cd40, Il18, Tlr9, Nos2, Pdcd1, Cd1d1, Stat6, Il13, Trem1, Krt18, Mir223, Serpinh1, Tslp

Identifier: DOID:1395
Synonyms: bilharziases; Bilharziasis; Katayama Fever; schistosomiases
Parent terms: is a fasciolopsiasis
Child terms with annotated genes: intestinal schistosomiasis (18); urinary schistosomiasis (4); hepatosplenic schistosomiasis (5)
